# Highly expressed in Synovial cell

Organism: Rattus norvegicus
Source: miEAA, Cellular miRNAome Highly expressed mature

microRNAs (9):
rno-let-7c-5p, rno-let-7f-5p, rno-miR-100-5p, rno-miR-10b-5p, rno-miR-125b-5p, rno-miR-143-3p, rno-miR-21-5p, rno-miR-22-3p, rno-miR-27a-3p
